MAP kinase kinase kinase kinase activity
Caenorhabditis elegans, Gene Ontology annotations

Catalysis of the phosphorylation of serine and threonine residues in a mitogen-activated protein kinase kinase kinase (MAPKKK), resulting in activation of MAPKKK. MAPKKK signaling pathways relay, amplify and integrate signals from the plasma membrane to the nucleus in response to a diverse range of extracellular stimuli.

Identifier: GO:0008349
Synonyms: MAP4K activity; MAPKKKK
Parent terms: is a protein serine/threonine kinase activity
Aspect: molecular function
Evidence codes: IBA biological aspect of ancestor; IEA electronic annotation

Genes annotated directly (1):
- gck-2 (Mitogen-activated protein kinase kinase kinase kinase): enables, IEA; IBA
